Organism: Homo sapiens
Source: Harmonizome dataset GO Biological Process Annotations 2023
Set type: biological process
Association: gene-biological process associations from curated gene annotations
Measurement: association by literature curation

Genes (10):
- ZCCHC7 (zinc finger CCHC-type containing 7)
- EXOSC8 (exosome component 8)
- EXOSC9 (exosome component 9)
- DXO (decapping exoribonuclease)
- EXOSC6 (exosome component 6)
- EXOSC5 (exosome component 5)
- EXOSC10 (exosome component 10)
- XRN1 (5'-3' exoribonuclease 1)
- EXOSC7 (exosome component 7)
- EXOSC4 (exosome component 4)

Set: nuclear mRNA surveillance
The set of processes involved in identifying and degrading defective or aberrant mRNAs within the nucleus. (Gene Ontology, GO_0071028)
Link: http://amigo.geneontology.org/amigo/term/GO_0071028
